KLRD1 (Homo sapiens): relations recorded in curated interaction databases

KLRD1 interacts with ABCA2 (BioGRID) [PMID 33961781]; ABCB6 (BioGRID) [PMID 33961781]; ACAD10 (BioGRID) [PMID 33961781]; ADAM10 (BioGRID) [PMID 33961781]; ADAMTS2 (BioGRID) [PMID 33961781]; ADGRG6 (BioGRID) [PMID 33961781]; AGPAT1 (BioGRID) [PMID 33961781]; AHCTF1 (BioGRID) [PMID 33961781]; ARL8B (BioGRID) [PMID 33961781]; ATP13A3 (BioGRID) [PMID 33961781]; ATP1A3 (BioGRID) [PMID 33961781]; ATP2B2 (BioGRID) [PMID 33961781]; ATP7A (BioGRID) [PMID 33961781]; ATP8B2 (BioGRID) [PMID 33961781]; ATR (BioGRID) [PMID 33961781]; B4GALT3 (BioGRID) [PMID 33961781]; BDNF (BioGRID) [PMID 33961781]; CANX (BioGRID) [PMID 33961781]; CDC45 (BioGRID) [PMID 33961781]; CHEK2 (BioGRID) [PMID 33961781]; CHST14 (BioGRID) [PMID 33961781]; CLGN (BioGRID) [PMID 33961781]; CNNM4 (BioGRID) [PMID 33961781]; CNTNAP3 (BioGRID) [PMID 33961781]; CPT1A (BioGRID) [PMID 33961781].
KLRD1 interacts with CYB5D2 (BioGRID) [PMID 33961781]; DGCR2 (BioGRID) [PMID 33961781]; DHRS7B (BioGRID) [PMID 33961781]; DIPK2A (BioGRID) [PMID 33961781]; FANCI (BioGRID) [PMID 33961781]; FAR1 (BioGRID) [PMID 33961781]; FASTKD1 (BioGRID) [PMID 33961781]; FASTKD5 (BioGRID) [PMID 33961781]; GALNT11 (BioGRID) [PMID 33961781]; GPAT3 (BioGRID) [PMID 33961781]; GPAT4 (BioGRID) [PMID 33961781]; GPX8 (BioGRID) [PMID 33961781]; HEATR6 (BioGRID) [PMID 33961781]; HLA-B (BioGRID/HPRD) [PMID 8046333, 33961781]; HLA-C (BioGRID) [PMID 33961781]; HLA-DRB3 (BioGRID) [PMID 33961781]; HLA-E (IntAct/BioGRID/HPRD) [PMID 9886400, 14734748, 18083576]; HLA-G (IntAct/HPRD) [PMID 9405670, 18083576]; IMPA2 (BioGRID) [PMID 33961781]; INTS8 (BioGRID) [PMID 33961781]; IRAK1 (BioGRID) [PMID 33961781]; KIAA1586 (BioGRID) [PMID 33961781]; KIAA2013 (BioGRID) [PMID 33961781]; KLRC1 (IntAct/BioGRID/HPRD) [PMID 8943374, 9034158, 10320637, 18083576, 32575403]; KLRC2 (IntAct/BioGRID/HPRD) [PMID 8943374, 9655483, 10320637, 32575403].
KLRD1 interacts with KLRC3 (BioGRID/HPRD) [PMID 8943374]; LMBRD2 (BioGRID) [PMID 33961781]; LPCAT1 (BioGRID) [PMID 33961781]; LPCAT2 (BioGRID) [PMID 33961781]; LPCAT4 (BioGRID) [PMID 33961781]; METRN (BioGRID) [PMID 33961781]; METRNL (BioGRID) [PMID 33961781]; MROH1 (BioGRID) [PMID 33961781]; NCSTN (BioGRID) [PMID 33961781]; NFXL1 (BioGRID) [PMID 33961781]; NSUN3 (BioGRID) [PMID 33961781]; NTSR1 (BioGRID) [PMID 33961781]; OSBPL3 (BioGRID) [PMID 33961781]; OSBPL6 (BioGRID) [PMID 33961781]; PCBP3 (BioGRID) [PMID 33961781]; PLAU (BioGRID) [PMID 33961781]; PLXNA1 (BioGRID) [PMID 33961781]; POLD3 (BioGRID) [PMID 33961781]; PPOX (BioGRID) [PMID 33961781]; PRF1 (BioGRID) [PMID 33961781]; PRORP (BioGRID) [PMID 33961781]; PRXL2A (BioGRID) [PMID 33961781]; PYCR3 (BioGRID) [PMID 33961781]; RFC3 (BioGRID) [PMID 33961781]; RHOBTB3 (BioGRID) [PMID 33961781].
KLRD1 interacts with RHOF (BioGRID) [PMID 33961781]; ROR2 (BioGRID) [PMID 33961781]; SCD5 (BioGRID) [PMID 33961781]; SEMA6B (BioGRID) [PMID 33961781]; SFXN3 (BioGRID) [PMID 33961781]; SLC25A17 (BioGRID) [PMID 33961781]; SLC27A6 (BioGRID) [PMID 33961781]; SLC30A7 (BioGRID) [PMID 33961781]; SLC30A9 (BioGRID) [PMID 33961781]; SLC35E1 (BioGRID) [PMID 33961781]; SLC39A3 (BioGRID) [PMID 33961781]; SLC7A11 (BioGRID) [PMID 33961781]; SLC7A3 (BioGRID) [PMID 33961781]; ST3GAL4 (BioGRID) [PMID 33961781]; TAP1 (BioGRID) [PMID 33961781]; TAP2 (BioGRID) [PMID 33961781]; TGFBR1 (BioGRID) [PMID 33961781]; TMED1 (BioGRID) [PMID 33961781]; TMEM131L (BioGRID) [PMID 33961781]; TMEM183A (BioGRID) [PMID 33961781]; TMEM39B (BioGRID) [PMID 33961781]; TMEM9 (BioGRID) [PMID 33961781]; TRAPPC5 (BioGRID) [PMID 33961781]; TUBA1A (BioGRID) [PMID 33961781]; TUBA3C (BioGRID) [PMID 33961781].
KLRD1 interacts with TUBB8 (BioGRID) [PMID 33961781]; TYROBP (HPRD) [PMID 9655483]; UGT8 (BioGRID) [PMID 33961781]; VAPA (BioGRID) [PMID 33961781].
KLRD1 is in a complex with KLRC1 (IntAct) [PMID 14681455, 18448674]; KLRC2 (IntAct) [PMID 14681455, 18448674]; KLRC3 (IntAct) [PMID 14681455, 18448674].